Organism: Bos taurus
Source: Gene Ontology annotations
Aspect: molecular function
Evidence codes: IBA biological aspect of ancestor; IEA electronic annotation

Genes annotated directly (1):
- DYNC2I1: enables, IEA

Genes annotated directly: enables, IBA (5):
DYNC1I2, DYNC1I1, DNAI1, DNAI2, DYNC2I2

GO term: dynein light chain binding
Binding to a light chain of the dynein complex.
Identifier: GO:0045503
Parent terms: is a protein binding
